Natural killer (NK) cell, Subcutaneous adipose tissue
Mus musculus, CellMarker 2.0

Cell Ontology: CL:0000623
Papers: Asc-1 regulates white versus beige adipocyte fate in a subcutaneous stromal cell population. Nature communications 2021 (PMID 33707431)
Tissue: Subcutaneous adipose tissue
Condition: normal

Marker genes (2):
- Nkg7 (natural killer cell group 7 sequence): experiment (PMID 33707431)
- Klrd1 (killer cell lectin-like receptor, subfamily D, member 1): experiment (PMID 33707431)
